Relations of Homo sapiens STK32C in MSigDB transcription factor motif sets, through Pathway Commons

STK32C has its expression controlled by HMGA1; NKX2-1; POU1F1; POU6F1; TCF3.